Gene group: Transforming growth factor beta family (TGFB)
Species: Homo sapiens
Database: HGNC gene groups
Identifier: HGNC group 1664
Parent terms: subgroup of Transforming growth factor beta superfamily

Members (3):
- TGFB3 (transforming growth factor beta 3)
- TGFB1 (transforming growth factor beta 1)
- TGFB2 (transforming growth factor beta 2)
